Organism: Homo sapiens
Source: Harmonizome dataset PFOCR Pathway Figure Associations 2024
Set type: pathway
Association: protein-pathway associations extracted from figures in published literature
Measurement: association by literature curation

Genes (22):
- AIFM2 (AIF family member 2, ferroptosis suppressor)
- ATM (ATM serine/threonine kinase)
- ATR (ATR checkpoint kinase)
- BAX (BCL2 associated X, apoptosis regulator)
- BCL2 (BCL2 apoptosis regulator)
- BID (BH3 interacting domain death agonist)
- C6 (complement C6)
- CASP3 (caspase 3)
- CASP8 (caspase 8)
- CASP9 (caspase 9)
- CDK2 (cyclin dependent kinase 2)
- COP1 (COP1 E3 ubiquitin ligase)
- FAS (Fas cell surface death receptor)
- IGFBP3 (insulin like growth factor binding protein 3)
- MDM2 (MDM2 proto-oncogene)
- MYC (MYC proto-oncogene, bHLH transcription factor)
- PERP (p53 apoptosis effector related to PMP22)
- PIGS (phosphatidylinositol glycan anchor biosynthesis class S)
- PTEN (phosphatase and tensin homolog)
- SIAH1 (siah E3 ubiquitin protein ligase 1)
- SIVA1 (SIVA1 apoptosis inducing factor)
- TSC2 (TSC complex subunit 2)

Gene list: PMC10039784__F1
Deficient radiation transcription response in COVID-19 patients (Pathway Figure Optical Character Recognition, )
Study: PMC10039784
Link: https://pfocr.wikipathways.org/figures/PMC10039784__F1.html
